defense response to fungus (GO:0050832)
Caenorhabditis elegans, WormEnrichr library GO Biological Process AutoRIF

Set type: genes linked to the term through PubMed papers that mention both

Genes (17):
tir-1 cul-6 pkc-3 sta-2 scav-1 tpa-1 nipi-3 snf-12 kin-1 nipi-4 crn-1 rom-2 F46C5.9 slcf-1 bli-3 rho-1 nlp-29
